microRNA set: eosinophil differentiation (GO:0030222)
Species: Mus musculus
Database: miEAA, GO Annotations indirect mature

microRNAs (1):
mmu-miR-135a-2-3p
